Disease: autosomal dominant brain small vessel disease 2A
Species: Xenopus tropicalis
Database: Alliance of Genome Resources disease annotations
Description: A brain small vessel disease characterized by variable neurologic impairment resulting from disturbed vascular supply that leads to cerebral degeneration that has material basis in heterozygous mutation in COL4A2 on chromosome 13q34.
Identifier: DOID:0112314
Synonyms: BSVD2; Gould syndrome 2; POREN2; porencephaly 2
Parent terms: is a autosomal dominant disease; is a porencephaly; is a brain small vessel disease
Evidence codes: IEA electronic annotation

Associated genes (1):
- col4a2 (collagen, type IV, alpha 2): implicated via orthology, IEA based on COL4A2 (Hsa)
